# mmu-miR-19a-3p

Organism: Mus musculus
Source: RegNetwork

Targets (1037):
Foxp1, Pianp, Dhx9, Maml1, Armc8, Noct, Ott, Lpp, Zscan20, Cdk6, Bambi, Zc2hc1a, Rapgef4, Spry4, Wdr26, Lhx8, Dtna, L3mbtl3, Itpr2, Map3k1, Lemd3, Slc25a20, Tmbim6, Defb42, Mycl,
Wwp1, Abi3, Rnf38, Septin7, Ptpn14, Scn4b, Npepl1, Prr16, B3galnt2, Adgrl2, Zfp654, Nsd3, Tacc1, Plxna4, Ythdf2, Rab33b, Il24, Fmr1, Gm11437, Ppfia2, Mylip, Nckap5, Tub, Slc52a2, Gpcpd1,
Wnt7b, Itpr1, Btg1, Arid1a, Bmp2k, Sfmbt1, Ark2n, Rsrc2, Stk38, Tmem151b, Spen, S1pr1, Ndnf, Sipa1l1, Bcas3, Foxg1, Gm13749, Cblb, Jcad, Dusp7, Pcdha3, Ankrd12, Pnrc1, Fastk, Sec63,
Kif21b, Zfp92, Tfdp2, Mreg, Pcdha10, Llgl2, Ell2, Pcdha12, Bzw2, Bsn, Tmem25, Card10, Chchd1, Fam162a, Septin6, Kif1b, Fam43a, Dnal1, Rbbp7, Rnf19a, Vcf1, Zdhhc15, Smoc2, Pcdhac2, Cdh11,
Ldhb, Ing5, Tmem170, Ctdspl2, S100a10, Furin, Impdh1, Acer2, Cnot4, Cxcl12, Synm, AW549877, Cep350, Prtg, Fibin, Mtf2, Cgn, Relch, Inhbb, Dpysl5, Nlk, St8sia4, Hrk, Prrt3, Skil,
Lnpep, Kpna4, Sox30, Cnot1, Plekhg5, Eif4g2, Xdh, Ube2a, Mmp24, Ubxn2b, Zfp521, Nkrf, Pdik1l, Cdk13, Prl8a2, Mn1, Il6st, Nrf1, Etv1, Ccdc126, Sbno1, Magi2, Atxn1l, Nrk, Cyld,
Wdr1, Cecr2, Camk2n1, Gsc, Tnfaip3, Map3k14, Calm1, Mab21l2, Vamp1, Sin3b, Frs3, Socs3, Jazf1, Arl8b, Lrp2, Slc9a1, Akap1, Ddx3x, Nrp2, Etv5, Hoxa2, Pcdh8, Lrrc40, Bcl2l11, Snx18,
Pcnx2, Fkbp1b, Rap1a, Map3k12, Lsm12, Tmem14c, Cnksr2, Gskip, Atp6v1b2, C87436, Faap24, Gulp1, Lum, Kcnj2, Hjv, Wbp1l, Rnase2a, Zfp217, Ankrd29, Hnrnpul2, Prkaa1, Cnr1, Fgf10, Prkacb, Rnf111,
Ubl3, Zfp827, Dock10, Hsph1, Tgif1, Appl1, Dgkk, Pum1, Vsig10, Elovl5, Ereg, Hnrnpd, Ablim1, Tacc2, Skida1, Grk6, Mrpl44, Ubap2l, Wnt3, Kcnq2, Etnk1, Laptm4a, Far2, Fbxo8, Otud7b,
Sipa1l2, Xkr4, Mbnl2, Memo1, G3bp2, Ppp1r8, Wdr47, Zeb2, Chst1, Mpv17, Daam1, Spdl1, Ephb3, Glis2, Aftph, Smoc1, Kcne4, Kcnb2, Stox2, Adnp, Vwc2l, Hoxa5, Nrarp, Slc8a1, Ccnd2,
Ago1, Greb1l, Igsf3, Sh3d19, Wdr45b, Cnot7, Garre1, Pcca, Zfp518a, Satb1, Uggt1, Kdm4d, Fat3, Arid4b, Syncrip, Rhob, Atrx, Rbms1, Spryd3, Lrig1, Scai, Brwd1, Snph, Klf15, Nova1,
Nrbp1, Pds5b, Kat2b, Map3k2, Sox6, Fcrla, Wrnip1, Lonrf1, Ccm2, Pea15a, Lrp6, R3hdm2, Grm7, Tmem60, Pcdhac1, Abhd17c, Hpgd, Leap2, Pten, Cluh, Armcx1, Serpinc1, Togaram1, Pcdha1, Hbs1l,
Edaradd, Slc36a3, Ccdc81, Lin28b, Pate14, Chmp1a, Hprt1, Sox12, Bptf, Gmfb, Hic1, Eogt, Ptges3, Arih2, Arpp21, Dcp2, Limch1, Qki, Zfp975, Cnot6, Dnaja2, Ccser2, Syt1, Hdac9, Ahnak,
Pde5a, Gata6, Ccnd1, Wdr44, Nfic, Suz12, Reep3, Prr5l, Ppp1r12a, Hddc3, Tln2, Mapk6, Zfand5, Angpt1, Ints10, Mef2a, Mex3c, Phf12, Jade1, Otud1, Atp10a, Snx17, Epn2, Kras, Rnf11,
Atf2, Bhlhe23, Phf20, Mtmr10, Slc5a7, Enpp5, Pgm2l1, Bbx, Pfn2, Rab14, Tspoap1, Pcdha4, Lrrk1, Csmd1, Tada2a, Rtn1, Ube2d2a, Gpd2, Adipor2, Sgk1, Arpp19, Cpeb3, Tmem121, Plxnc1, Nufip2,
Ocrl, Itch, Kif21a, Pitx1, Barhl2, Lrp12, Ino80, Pla2g10, Med12l, Ptprd, Trp53inp1, Srgap3, Ucp3, Atxn7, Tab3, Vstm2b, Mid1ip1, 2510009E07Rik, Dlg5, Mb21d2, Sowahb, Gm1322, Heg1, Zmat1, Gm9932,
Psap, Vps4b, Slitrk5, Ccdc88a, Clock, Pcdha8, Mtcl1, Lin54, Zfp120, Phtf2, Ric3, Sema6d, Tfam, Clip4, Slc24a3, Hspd1, Prune2, Cenpc1, Psd3, Btf3l4, Carmil1, B230219D22Rik, Mex3a, Epgn, Zfp704,
Usp33, Spire1, Slc30a5, Sv2a, Dip2c, Ddx3y, Tspyl4, Ptk2b, Gucd1, Ano1, Fut9, Tmem9b, Pdxdc1, Clvs2, St8sia5, Rnf44, Sec11a, Hccs, Prc1, Fosl1, Ift57, Zfp804a, Atp2c1, Tmem63b, Csnk2a1,
Fndc3a, Tshz3, Cdc42bpa, Igf2r, Atg16l1, Tcim, Runx3, Fnbp1l, Tspan2, Cadm4, Ehbp1, Ankra2, Pmepa1, Fam114a1, Itga6, Slmap, Atp2b2, Mpped2, Steap1, Sox21, Sdc1, Cbx7, Ccna2, Keg1, Gpr137b,
Gja1, Nars1, Kcng3, Timp2, Zmynd11, Dgcr8, Rbbp8, Acbd5, Hap1, Rad51d, Rcan3, Trim33, Slc6a8, Rnf2, Adam12, Mcrip2, Mdfic, Elk3, Fst, Syn1, Cyb561d1, Gnas, Snip1, Abca1, Rc3h2,
Elavl2, Add3, Itgav, Asb7, Wdr33, Zfyve26, Rap2c, Pik3ca, Vps13a, Cracd, Tfcp2l1, Mtus1, Tm6sf1, Txndc12, Snx25, Mycn, Pik3cb, Cd69, Rab1, Lgalsl, A830018L16Rik, Raf1, Ldoc1, Unc93b1, Pcdha7,
Sh3rf3, Slc4a7, Lclat1, Spty2d1, Zfp711, Rapgef2, Kdm2a, Arfgef1, Nfia, Emx2, Zfpm2, Blcap, Dicer1, Robo2, Gpr137c, Aebp2, Dennd4a, Chl1, Cbfb, Zbtb18, Mef2d, Tsc1, Kcnk10, Sbf2, Nfkbia,
Yipf6, Nacc2, Mfsd6, Ptpn21, Pon2, Kit, Btbd7, Tcea1, Lbh, Bend3, Tent5b, Rapgefl1, Ppp1r9a, Caprin2, Elmod2, Usp32, Acsl4, Tm4sf4, Ppara, Lin9, Klf6, Klf4, Dkk3, Xlr, Xrn2,
Phlda3, Socs5, Ppp1cc, Csnk1g1, Plaa, Scn1b, Nr3c2, Gad1, Mmgt1, Optc, Znrf3, Kbtbd8, Nudt11, Alg13, Mga, Jam2, Cntnap2, Mllt6, Dennd1a, Kcnk2, Med13, Gnaq, Smarcd2, Rab34, Anxa7,
Vamp3, Vps29, Wnt1, Gigyf1, Trappc11, Fabp4, Mat2a, Arfip1, Nek9, Lcorl, Mier3, Palb2, Sptssa, Tnrc6c, Rfx1, Trp63, Zdhhc7, Cc2d1a, Nbeal2, Arrdc3, Zfp385b, Wasl, Thbs1, Rin2, Pcdh10,
Dcbld2, Cfl2, Jarid2, Kdm6a, Wnk3, Dsel, Ppig, Vps37b, Syt11, Epc1, Fhip1a, Btaf1, Rnf216, Crmp1, Marf1, Jph3, Hdlbp, Mapre2, Rsbn1l, Dmrtc2, Tm9sf3, Garem1, Map2k1, Unc5c, Dmxl2,
Rai2, Vps37a, Tnpo2, Rnf152, Spata2, Zfp831, Tnks, Slc9a6, Zfp113, Runx2, Hlf, Stk35, Slirp, Mlec, Srsf6, Cab39, Rhebl1, Kpna3, Runx1t1, Zfp800, Wasf3, Lif, Tor2a, Neurod1, Zfp345,
Klf10, Sack1g, Zer1, Asxl2, Tbk1, Shtn1, Cep192, Atxn1, Adss, Slc31a2, Taf4, Phaf1, Plekhm3, Vapb, Dlc1, Psg27, Prrc2c, Kazn, Mrpl17, Prdm1, Rap2b, Il1r1, Camta1, Clasp2, Miga2,
Rab18, Pcmt1, Lingo2, Tnn, Kndc1, Tnip1, Rapgef6, Desi2, Pcdha9, Mbnl3, Zfp91, Melk, Ap2m1, Pou4f1, Brwd3, Jakmip1, Fam168a, Zfp367, Tnfrsf12a, Lrrfip1, Pcdha2, E2f8, Chmp4b, Acadsb, Phf13,
Ddx6, Hycc1, Zbtb4, Hnrnpul1, Tacstd2, Nrbf2, Ipo5, Tgoln1, Fbxo28, Mapk1, Fbxo30, Cep170, Ncald, Bmf, Gabra2, B4galt2, Macf1, Actn1, Aff1, Rnf145, Arrdc4, Magel2, Id2, Tbcel, Cbx6,
Pfdn4, Fosl2, Smurf1, Cdc42bpb, Adamts18, Zbtb10, Hip1, Cacna2d1, Bcl11a, Dock3, Fmo3, Phip, Sgip1, Tasp1, Eeig1, Zbtb7b, Slc6a5, Tnrc6a, Npas2, Ccnl1, Necab3, Slc39a10, Dnai1, Bcl3, Cpd,
Ppm1b, Ccnc, Foxp2, Cacul1, Wnt9a, Zranb2, Grb10, Gpx1, Rbm5, Pus7, Hecw2, Comtd1, Sel1l3, Jmjd1c, Ctcf, Usp46, Atp11a, Sulf1, AI987944, Hs3st5, St8sia3, Rbms3, Samtor, Tor1aip2, Zfand6,
Ilf3, Lrrtm2, Bmpr2, Actr6, Trps1, Cast, Elavl1, Fosb, Cs, Pfn1, Atg14, Arhgef12, Arc, Dnajb1, Glcci1, Tnf, Pak6, Cnot6l, Mid2, Nfatc2, Cltc, Eif4a2, Pde7b, Get3, Trappc10,
Zfp706, Mapk10, Adamts20, Kpna6, Igfbp3, Evi5l, Mphosph9, Sema4c, Ccn2, Ptprg, Cd164, Pdcd10, Fras1, Ppp6r1, Cds1, Coq10b, Naca, Lats1, Huwe1, Rictor, Rab2b, Taok1, C77370, Socs1, Prickle2,
Ndfip2, Smarca2, Sybu, Rgl1, Hmx3, Pdgfra, Patl1, Zfp516, Stat5b, Kcnc4, Acsl1, Zmat3, Col19a1, Secisbp2l, Cntfr, Tmem65, Wbp2, B4galt5, Tor1b, Cbln2, Dock4, Klhl42, D6Ertd474e, Mtf1, Med13l,
Mark2, Pcdha5, Nptn, Mecom, Mbd6, Kif3a, Smad5, Pknox1, Crabp1, Gtf2h1, Dhx40, Pptc7, Efnb2, Rras2, Prpf18, Lcor, Tgoln2, Abhd10, Sohlh1, Adcy7, Cul5, Asap2, Rbfox2, Jtb, Dipk1a,
Eea1, Mier1, Abr, Klhl17, Pold3, Cyb561d2, Arap2, Itsn1, Ngrn, Oxa1l, Cltrn, Sack1d, Rab8b, Adrb1, Olfm1, Ugt8a, Lonrf3, 2510039O18Rik, Crebrf, Ncoa6, Sf3b3, Tcl1b2, Tbc1d8, Plcl2, Rap1b,
Klhl20, Cdh2, Mink1, Rora, Slc48a1, Foxf2, Fbxo48, Sertad4, Limd2, Actl6a, Nus1, Epc2, Tln1, Adcy1, Stk39, Ldaf1, Id4, Zdhhc18, Pank1, Csgalnact1, Ptp4a1, Arhgap12, Nol4, Rybp, Tesk2,
Cdk19, Snx27, Ficd, Ankib1, Trak2, Slc17a6, Dcun1d3, Fndc3b, Ppp2r5e, Enc1, Khdc4, Foxc2, Mbnl1, Pfkfb3, Tbc1d12, Mecp2, Slc30a7, Flnc, Pcdha6, Grsf1, Pitpnm2, Syt6, Kcns2, Pcdha11, F13b,
Rab21, Ubn2, Pcgf5, Tia1, Etl4, Itpripl2, Dgke, Tbc1d19, Gpr83, Arhgap21, Tmem64, Ivns1abp, Nbea, Dlx3, F3, Zfp644, Arhgap1, Ndn, Marcks, Psd, Fkbp15, Macir, Myt1l, Dock5, Slc26a7,
Sphk2, Tnrc6b, Txlng, Chic1, Hipk1, Ubtd1, Tgm3, Igf2bp1, Rab5b, Thsd7a, Lrch1, Gda, Ppp1r10, Retnlg, Slc35f1, Paqr3, Tbl1xr1, Ube2d3, Hnrnpf, Kcna4, St3gal5, Rfx4, Tgfbr2, Pik3r3, Hhip,
Plppr1, Rimkla, Mapk14, Abcb7, Rnf167, Stam, Hbp1, Narf, Osbpl6, Usp24, Eif4a1, Nfib
